GO term: G protein-coupled receptor heterodimeric complex
Species: Gallus gallus
Database: Gene Ontology annotations
Description: A protein complex that contains two G protein-coupled receptors (GPCRs) of different subtypes. Formation of a GPCR heterodimer may alter the functional property of the GPCR.
Identifier: GO:0038039
Synonyms: G-protein coupled receptor heterodimer; G-protein coupled receptor heterodimeric complex; GPCR heterodimer
Parent terms: is a G protein-coupled receptor dimeric complex
Aspect: cellular component
Evidence codes: IBA biological aspect of ancestor; IEA electronic annotation

Genes annotated directly (2):
- GABBR2 (gamma-aminobutyric acid type B receptor subunit 2): part of, IBA; IEA
- GPR156 (G protein-coupled receptor 156): part of, IBA
